# histone methyltransferase activity

Organism: Schizosaccharomyces pombe
Source: Gene Ontology annotations
Aspect: molecular function
Evidence codes: IBA biological aspect of ancestor; IEA electronic annotation; IMP mutant phenotype

Catalysis of the reaction: S-adenosyl-L-methionine + histone = S-adenosyl-L-homocysteine + methyl-histone. Histone methylation generally occurs on either an arginine or a lysine residue.

Genes annotated directly (7):
- clr4 (histone lysine H3-K9 methyltransferase (Suv39) Clr4): enables, IEA; IBA
- rmt1 (protein arginine N-methyltransferase Rmt1): enables, IBA
- rmt3 (ribosomal protein arginine N-methyltransferase Rmt3): enables, IBA
- set2 (histone lysine H3-K36 methyltransferase Set2): enables, IEA
- set5 (histone lysine methyltransferase Set5): enables, IMP PMID:37731000; IBA; IEA
- set6 (histone lysine methyltransferase Set6): enables, IBA
- set7 (histone lysine methyltransferase Set7): enables, IEA

Further genes annotated to more specific terms (4):
- fib1 (fibrillarin)
- set1 (histone H3-K4 methyltransferase Set1)
- set9 (histone lysine H4-K20 methyltransferase Set9)
- SPOM_SPBC4.02C (rRNA methyltransferase)

Identifier: GO:0042054
Synonyms: histone methylase activity; histone N-methyltransferase activity
Parent terms: is a protein methyltransferase activity; is a histone modifying activity
Child terms with annotated genes: histone H3 methyltransferase activity (4); histone H4 methyltransferase activity (1); histone H2A methyltransferase activity (2)
